Organism: Homo sapiens
Source: Human Reference Atlas ASCT+B tables
Organ: lung

Gene markers (4):
COL1A2, COL2A1, DCN, MFAP4

Protein markers (1):
COL2A1

Cell type: tracheobronchial chondrocyte, lung
Located in: cartilage of bronchus
